Set: MP_INCREASED_HEART_RATE
Species: Mus musculus
Database: MSigDB 2026.2.Mm, Mammalian Phenotype Ontology
Description: greater than average resting heart beats per minute, usually measured by the number of times the heart ventricles contract per unit of time, usually per minute
Exact source: MP:0002626

Members (124):
- Pitx3 (paired-like homeodomain transcription factor 3)
- Prkab1 (protein kinase, AMP-activated, beta 1 non-catalytic subunit)
- Ptger1 (prostaglandin E receptor 1 (subtype EP1))
- Iqgap3 (IQ motif containing GTPase activating protein 3)
- Nos1 (nitric oxide synthase 1, neuronal)
- Arl6 (ADP-ribosylation factor-like 6)
- Gnb2 (guanine nucleotide binding protein (G protein), beta 2)
- Izumo2 (IZUMO family member 2)
- Scn5a (sodium channel, voltage-gated, type V, alpha)
- Casq2 (calsequestrin 2)
- Grem2 (gremlin 2, DAN family BMP antagonist)
- Cacna1b (calcium channel, voltage-dependent, N type, alpha 1B subunit)
- Prdm8 (PR domain containing 8)
- Egfr (epidermal growth factor receptor)
- Slc4a7 (solute carrier family 4, sodium bicarbonate cotransporter, member 7)
- Trim23 (tripartite motif-containing 23)
- Clcn2 (chloride channel, voltage-sensitive 2)
- Pnpla2 (patatin-like phospholipase domain containing 2)
- Ier3 (immediate early response 3)
- Cd47 (CD47 antigen (Rh-related antigen, integrin-associated signal transducer))
- Adra2a (adrenergic receptor, alpha 2a)
- Lrig3 (leucine-rich repeats and immunoglobulin-like domains 3)
- Nos3 (nitric oxide synthase 3, endothelial cell)
- Mgp (matrix Gla protein)
- Vav3 (vav guanine nucleotide exchange factor 3)
- Adora2b (adenosine A2b receptor)
- Dkk1 (dickkopf WNT signaling pathway inhibitor 1)
- Ube3c (ubiquitin protein ligase E3C)
- Slc22a15 (solute carrier family 22 (organic anion/cation transporter), member 15)
- Cav1 (caveolin 1, caveolae protein)
- Wdr6 (WD repeat domain 6)
- Gja5 (gap junction protein, alpha 5)
- Arrb1 (arrestin, beta 1)
- Ppp1r13l (protein phosphatase 1, regulatory subunit 13 like)
- Klhl29 (kelch-like 29)
- Fsd2 (fibronectin type III and SPRY domain containing 2)
- Cmya5 (cardiomyopathy associated 5)
- Kcnj3 (potassium inwardly-rectifying channel, subfamily J, member 3)
- Slc6a2 (solute carrier family 6 (neurotransmitter transporter, noradrenalin), member 2)
- Rock1 (Rho-associated coiled-coil containing protein kinase 1)
- Camk2n1 (calcium/calmodulin-dependent protein kinase II inhibitor 1)
- Tecrl (trans-2,3-enoyl-CoA reductase-like)
- Sp4 (trans-acting transcription factor 4)
- Tpp1 (tripeptidyl peptidase I)
- Cacna1d (calcium channel, voltage-dependent, L type, alpha 1D subunit)
- Adprm (ADP-ribose/CDP-alcohol diphosphatase, manganese dependent)
- Thra (thyroid hormone receptor alpha)
- Synrg (synergin, gamma)
- Kcnj5 (potassium inwardly-rectifying channel, subfamily J, member 5)
- Mchr1 (melanin-concentrating hormone receptor 1)
- Pdc (phosducin)
- Hrc (histidine rich calcium binding protein)
- D830005E20Rik
- Leprotl1 (leptin receptor overlapping transcript-like 1)
- Fam161a (family with sequence similarity 161, member A)
- Cyp19a1 (cytochrome P450, family 19, subfamily a, polypeptide 1)
- Ryr2 (ryanodine receptor 2, cardiac)
- Kin (Kin17 DNA and RNA binding protein)
- Secisbp2l (SECIS binding protein 2-like)
- Gnai2 (G protein subunit alpha i2)
- Pdcd7 (programmed cell death 7)
- Mpv17 (MpV17 mitochondrial inner membrane protein)
- Kcne3 (potassium voltage-gated channel, Isk-related subfamily, gene 3)
- Kcne5 (potassium voltage-gated channel subfamily E regulatory subunit 5)
- Mtg1 (mitochondrial ribosome-associated GTPase 1)
- Fhod1 (formin homology 2 domain containing 1)
- Hnrnpa1 (heterogeneous nuclear ribonucleoprotein A1)
- Acadvl (acyl-Coenzyme A dehydrogenase, very long chain)
- Slc44a1 (solute carrier family 44, member 1)
- Tnnt2 (troponin T2, cardiac)
- Wdfy1 (WD repeat and FYVE domain containing 1)
- Ren1 (renin 1 structural)
- Tph1 (tryptophan hydroxylase 1)
- Gtpbp10 (GTP-binding protein 10 (putative))
- Sox4 (SRY (sex determining region Y)-box 4)
- Adora2a (adenosine A2a receptor)
- Myh6 (myosin, heavy polypeptide 6, cardiac muscle, alpha)
- Trmt2a (TRM2 tRNA methyltransferase 2A)
- Nos1ap (nitric oxide synthase 1 (neuronal) adaptor protein)
- Arsj (arylsulfatase J)
- Bbs1 (Bardet-Biedl syndrome 1)
- Synm (synemin, intermediate filament protein)
- Rrad (Ras-related associated with diabetes)
- Tbx5 (T-box 5)
- Hcrt (hypocretin)
- P2ry14 (purinergic receptor P2Y, G-protein coupled, 14)
- Ctsl (cathepsin L)
- Mybpc3 (myosin binding protein C, cardiac)
- Gja1 (gap junction protein, alpha 1)
- Rgs5 (regulator of G-protein signaling 5)
- Ace (angiotensin I converting enzyme)
- Fcgr3 (Fc receptor, IgG, low affinity III)
- Prkag2 (protein kinase, AMP-activated, gamma 2 non-catalytic subunit)
- Spp1 (secreted phosphoprotein 1)
- Adcy10 (adenylate cyclase 10)
- Des (desmin)
- Bag5 (BCL2-associated athanogene 5)
- Drd2 (dopamine receptor D2)
- Rapgef4 (Rap guanine nucleotide exchange factor (GEF) 4)
- Sorbs2 (sorbin and SH3 domain containing 2)
- Dmd (dystrophin, muscular dystrophy)
- Asph (aspartate-beta-hydroxylase)
- Golga4 (golgin A4)
- Rbm20 (RNA binding motif protein 20)
- Nppa (natriuretic peptide type A)
- Scn3b (sodium channel, voltage-gated, type III, beta)
- Thrb (thyroid hormone receptor beta)
- Mmp2 (matrix metallopeptidase 2)
- Mrgprd (MAS-related GPR, member D)
- Sun1 (Sad1 and UNC84 domain containing 1)
- Obscn (obscurin, cytoskeletal calmodulin and titin-interacting RhoGEF)
- Epg5 (ectopic P-granules 5 autophagy tethering factor)
- Rangrf (RAN guanine nucleotide release factor)
- Slc4a1 (solute carrier family 4 (anion exchanger), member 1)
- Calm1 (calmodulin 1)
- Lilrb4b (leukocyte immunoglobulin-like receptor, subfamily B, member 4B)
- Ubr7 (ubiquitin protein ligase E3 component n-recognin 7 (putative))
- Ctif (CBP80/20-dependent translation initiation factor)
- Calca (calcitonin/calcitonin-related polypeptide, alpha)
- Rcn2 (reticulocalbin 2)
- Jup (junction plakoglobin)
- Mthfd2 (methylenetetrahydrofolate dehydrogenase (NAD+ dependent), methenyltetrahydrofolate cyclohydrolase)
- Hif1an (hypoxia-inducible factor 1, alpha subunit inhibitor)
- Vav2 (vav guanine nucleotide exchange factor 2)
